mitotic nuclear membrane reassembly (GO:0007084)
Mus musculus, miEAA, GO Annotations indirect mature

microRNAs (23):
mmu-let-7b-5p, mmu-miR-124-3p, mmu-miR-149-5p, mmu-miR-15a-5p, mmu-miR-1839-3p, mmu-miR-192-5p, mmu-miR-208a-5p, mmu-miR-215-5p, mmu-miR-3082-5p, mmu-miR-30a-5p, mmu-miR-30b-5p, mmu-miR-30c-5p, mmu-miR-30d-5p, mmu-miR-30e-5p, mmu-miR-329-3p, mmu-miR-3473c, mmu-miR-362-3p, mmu-miR-384-5p, mmu-miR-684, mmu-miR-758-3p, mmu-miR-759, mmu-miR-804, mmu-miR-9-5p
